GO term: Swr1 complex
Species: Dictyostelium discoideum
Database: Gene Ontology annotations
Description: A multisubunit protein complex that is involved in chromatin remodeling. It is required for the incorporation of the histone variant H2AZ into chromatin. In S. cerevisiae, the complex contains Swr1p, a Swi2/Snf2-related ATPase, and 12 additional subunits.
Identifier: GO:0000812
Synonyms: SWR-C
Parent terms: is a histone deacetylase complex; is a INO80-type complex; part of nuclear chromosome
Aspect: cellular component
Evidence codes: IBA biological aspect of ancestor; ISS sequence or structural similarity

Genes annotated directly (2):
- rvb1 (AAA ATPase domain-containing protein): part of, ISS; IBA
- rvb2 (AAA ATPase domain-containing protein): part of, ISS; IBA

Genes annotated directly: part of, IBA (5):
arpF, DDB_G0267638, DDB_G0284961, DDB_G0288747, DDB_G0293512
